Organism: Homo sapiens
Source: Enrichr library Virus-Host PPI P-HIPSTer 2020
Set type: human proteins that interact, or are predicted to interact, with a virus or viral protein
Resource: http://phipster.org/

Genes (23):
- YWHAH (tyrosine 3-monooxygenase/tryptophan 5-monooxygenase activation protein eta)
- YWHAG (tyrosine 3-monooxygenase/tryptophan 5-monooxygenase activation protein gamma)
- SVEP1 (sushi, von Willebrand factor type A, EGF and pentraxin domain containing 1)
- SELP (selectin P)
- SFN (stratifin)
- YWHAE (tyrosine 3-monooxygenase/tryptophan 5-monooxygenase activation protein epsilon)
- YWHAB (tyrosine 3-monooxygenase/tryptophan 5-monooxygenase activation protein beta)
- ITGA4 (integrin subunit alpha 4)
- APP (amyloid beta precursor protein)
- YWHAZ (tyrosine 3-monooxygenase/tryptophan 5-monooxygenase activation protein zeta)
- CD8A (CD8 subunit alpha)
- GRB2 (growth factor receptor bound protein 2)
- CD46 (CD46 molecule)
- FN1 (fibronectin 1)
- YWHAQ (tyrosine 3-monooxygenase/tryptophan 5-monooxygenase activation protein theta)
- BRCA1 (BRCA1 DNA repair associated)
- CD55 (CD55 molecule (Cromer blood group))
- STAT3 (signal transducer and activator of transcription 3)
- CSMD3 (CUB and Sushi multiple domains 3)
- NPM1 (nucleophosmin 1)
- STAT1 (signal transducer and activator of transcription 1)
- SRC (SRC proto-oncogene, non-receptor tyrosine kinase)
- C4BPA (complement component 4 binding protein alpha)

Set: Human rhinovirus A34 1B
